GO term: amino acid activation for nonribosomal peptide biosynthetic process
Species: Rattus norvegicus
Database: Gene Ontology annotations
Description: Activation of an amino acid for incorporation into a peptide by a nonribosomal process.
Identifier: GO:0043041
Parent terms: is a amino acid activation; part of nonribosomal peptide biosynthetic process
Aspect: biological process
Evidence codes: IBA biological aspect of ancestor; ISO sequence orthology

Genes annotated directly (1):
- Aasdh (aminoadipate-semialdehyde dehydrogenase): acts upstream of or within, ISO | involved in, IBA
